Organism: Dictyostelium discoideum
Source: Gene Ontology annotations
Aspect: molecular function
Evidence codes: IBA biological aspect of ancestor

Genes annotated directly: enables, IBA (7):
- DDB_G0268384 (hypothetical protein)
- DDB_G0268704 (hypothetical protein)
- DDB_G0271086 (hypothetical protein)
- DDB_G0274775 (hypothetical protein)
- DDB_G0275795 (PH domain-containing protein)
- DDB_G0278461 (hypothetical protein)
- DDB_G0292622 (hypothetical protein)

GO term: ceramide transfer activity
Removes a ceramide from a membrane or a monolayer lipid particle, transports it through the aqueous phase while protected in a hydrophobic pocket, and brings it to an acceptor membrane or lipid particle.
Identifier: GO:0120017
Synonyms: ceramide carrier activity
Parent terms: is a sphingolipid transfer activity
